# Viral integration complex

Organism: Homo sapiens
Source: Enrichr library Jensen COMPARTMENTS
Set type: proteins located in a subcellular compartment
Resource: http://compartments.jensenlab.org/

Genes (252):
CDKN2A TMC6 OMG LIN28A HOXD12 NDST1 TERT MYB TLR3 H3C11 BRD4 TLX1 TNPO3 FLNC PDE4A NLRC5 TRERF1 AKR1B1 HTR7 SLC25A3 PRDM14 ACTG1 GPR55 MPPED2 SNORA73B
CPSF7 SOX2 OGDH KLF4 MAOB CD34 APOBEC3G HSA-MIR-548A-5P WDTC1 PPIA IRF1 NUP155 RAMP2 PTP4A3 RANBP3 NUP153 WWOX CCL13 PDCL SUMO2 PDE7A H3C8 HERC4 THAP12 EVI2B
TAL1 H3C4 PIM2 POU5F1 TMLHE WDR18 IRAG2 PMCH SUCO CASZ1 CTNNAL1 PYY JDP2 RANBP2 FGF5 RAMP1 RB1 CXCR4 HOXA9 INIP MYC GP6 ADM SLCO2A1 APOBEC3D
EMD POU5F1B PIM3 CCNE1 E2F5 H3C7 IFNA1 NUDT21 BABAM2 MEIS1 RIGI ST3GAL6 APOBEC3F CHRM2 CIMAP2 RNASEL IFNAR1 CD4 TRPM2 SMOC1 STK17B PPIC CCDC80 DNAH3 HSA-MIR-548D-5P
TRIM5 SEMA6D MECOM PID1 ASL SEMA3D CD8A STOX1 EVI5 NMBR HMGA1 IRF6 SLC25A37 FUT8 CD19 POGZ KCNH2 TDP2 MYCN ASB1 MAL HTN3 EFCAB6 IL3 KMT2D
PTPN13 PPIF P2RX2 ITGA2 MAOA NSD3 RADX GSN-AS1 ZNF143 MYBPC1 TERC IFNB1 KMT2A HOXA11 BANF1 STAT1 HTR2B SMYD1 PDZK1IP1 TP53 FLI1 IFIH1 ISG15 KLF12 ZNFX1
MX2 CYP4X1 SERPINI2 SH2B1 SNORD94 EMX2 PRMT6 NF1 CCR5 CD38 DDB1 CRLF1 CHRNA4 PBX1 ELF1 WLS APOBEC3B SMAD1 DHX58 MLNR TACR1 RGPD2 BLTP1 AHI1 UBN1
PARP9 ZIC1 TRIM33 IRAG1 MEIS2 PDE4B IRF7 RSAD2 CHURC1 NUP42 DDX41 FDFT1 EBF1 ERVW-1 UBR1 SPOCK1 SPI1 IRAK2 CFP RAMP3 SLC25A11 LYL1 S100B GIN1 P3H2
LRP1B BRD3 HLX CPSF6 NFKBIB SNCA H3C10 PVT1 SMARCB1 ZNF521 CCL23 CDIPT PSIP1 MED28 EMB FHIT BRD2 GP5 P2RX3 MMP11 BCAR3 NONO PRPF39 RGL1 RFPL3
HRAS RNU1-1 EVI2A BRAF TNFAIP2 TICAM1 MLL4 HOXB13 PIM1 ZNF423 FDPS SLC26A5 HDGFL2 MPP2 CHRM3 VPS53 RPL7A PBX3 GFI1 H3C2 DCAF1 CLEC10A PFDN4 WARS2 H3C1
HMGA2 RBFOX2
